Gene list: ACAD8
Species: Homo sapiens
Database: Harmonizome dataset Pathway Commons Protein-Protein Interactions
Description: acyl-CoA dehydrogenase family, member 8. This gene encodes a member of the acyl-CoA dehydrogenase family of enzymes that catalyze the dehydrogenation of acyl-CoA derivatives in the metabolism of fatty acids or branch chained amino acids. The encoded protein is a mitochondrial enzyme that functions in catabolism of the branched-chain amino acid valine. Defects in this gene are the cause of isobutyryl-CoA dehydrogenase deficiency.[provided by RefSeq, Nov 2009] (NCBI Entrez Gene Database, 27034)
Link: http://www.ncbi.nlm.nih.gov/gene/27034
Set type: interacting protein
Association: protein-protein associations from low-throughput or high-throughput protein-protein interaction data
Measurement: association by data aggregation

Genes (20):
NEK2, MED23, ETFA, ARPC2, MED15, TAF1, ETFB, MED14, TSG101, MED1, ETS1, PPP1CC, HNF4A, MED12, MYC, MED6, MED25, MAX, MED13, MED8
